Organism: Homo sapiens
Source: UniBind robust binding sites (part 3 of 4)
Method: ChIP-seq peaks with a well-placed motif match, within 1000 bases of a transcription start site; from most of the collection's experiments

Genes with a site, most supported first, continued:
PABPN1L ENSG00000205018 ENSG00000261226 ENSG00000256982 ANKRD11 ANKRD11-AS2 DPEP1 CDK10 LINC02166 SPATA2L TCF25 ENSG00000267048 AC092143.2 CENPBD1P AFG3L1P DBNDD1 RPH3AL-AS1 GEMIN4 DBIL5P ENSG00000262434 NXN ABR AC144836.1 TRARG1 SCARF1
TLCD2 MIR22HG SERPINF1 HIC1 AC090617.1 MNT RAP1GAP2 ENSG00000267129 OR1E2 CTNS SHPK ENSG00000262304 ENSG00000262903 AC116914.1 CAMKK1 ATP2A3 GGT6 AC118754.2 SMTNL2 ARRB2 GP1BA SPAG7 AC004771.4 CAMTA2 AC004771.3
ENSG00000262678 KIF1C INCA1 ZFP3 ZFP3-DT ZNF232-AS1 AC087500.2 C1QBP DERL2 MIS12 SMIM48 NLRP1 ENSG00000262818 PIMREG PITPNM3 AC004706.1 MIR4520-1 MIR4520-2 ALOX12P2 ALOX12 SLC16A11 ACADVL GABARAP ENSG00000279641 ELP5
CTDNEP1 CLDN7 ENSG00000262302 YBX2 ENSG00000224647 TNK1 PLSCR3 CHRNB1 TNFSF12 TNFSF12-TNFSF13 SENP3 SOX15 WRAP53 ENSG00000214999 VAMP2 ENSG00000263620 TMEM107 ENSG00000266824 MIR4521 BORCS6 AURKB CTC1 RANGRF KRABD2 AC135178.4
MFSD6L AC087501.4 CFAP52 STX8 USP43 AC118755.2 GAS7 AC005323.2 MYHAS MAP2K4 RPL21P122 ARHGAP44 ARHGAP44-AS1 COX10 COX10-DT CDRT15 AC005224.1 PMP22 LOC124903931 ENSG00000279660 TEKT3 CENPV ENSG00000239203 LINC03227 LINC02090
AC104024.3 MPRIP AC104024.4 RN7SL775P AC055811.3 LOC644909 MED9 RASD1 AC020558.2 MIR6777 ENSG00000230273 ENSG00000280198 ALKBH5 AC087164.1 MIEF2 EVPLL LGALS9C TVP23B PRPSAP2 ENSG00000289213 ENSG00000265126 ALDH3A2 SLC47A2 ENSG00000262681 ALDH3A1
ENSG00000214832 OLA1P2 LINC01563 MAP2K3 KCNJ12 ENSG00000275480 WSB1 MIR4522 LOC124900402 NLK KRT18P55 TNFAIP1 IFT20 MIR4723 UNC119 ENSG00000227543 BLTP2 SUPT6H SDF2 PROCA1 FAM222B ERAL1 FLOT2 AC024267.6 LOC101927018
SEZ6 PIPOX MYO18A CRYBA1 RNU6-711P AC104564.4 ANKRD13B SSH2 EFCAB5 ENSG00000264435 AC011840.4 ENSG00000264943 ATAD5 AC138207.9 RNF135 AC138207.4 NF1 MIR4733HG MIR4733 RAB11FIP4 ENSG00000278977 MIR365BHG SUZ12 LRRC37B ENSG00000264300
RHOT1 LNCMB1 AC026620.1 C17orf75 CDK5R1 ENSG00000266718 AC079336.4 ENSG00000279781 AC079336.3 SPACA3 ASIC2 ENSG00000263435 ENSG00000279674 RFFL NLE1 AC022916.4 SLFN5 AC022916.1 ENSG00000289211 SLFN11 SLFN12 GAS2L2 LOC105371749 PIGW MYO19
GGNBP2 RPS2P50 MRM1 DUSP14 ENSG00000289110 SYNRG AC243585.2 SOCS7 LOC101929494 SRCIN1 PSMB3 LASP1 RDM1P5 AC091178.2 PLXDC1 ENSG00000265460 FBXL20 AC005288.1 PPP1R1B ERBB2 IKZF3 CSF3 ENSG00000265799 MIR6884 MSL1
CASC3 MIR6867 WIPF2 CDC6 KRT24 ENSG00000264488 KRTAP3-4P KRTAP3-1 KRTAP1-4 KRTAP4-8 KRTAP4-9 ENSG00000251439 KRTAP9-6 ENSG00000229351 KRTAP29-1 KRT31 LOC100505782 KRT19 ENSG00000289252 KRT42P RNA5SP442 JUP FKBP10 CNP ZNF385C
HCRT GHDC STAT5B CAVIN1 ATP6V0A1 HSD17B1 HSD17B1-AS1 TUBG1 RETREG3 AC100793.2 VPS25 CNTD1 COA3 BECN1 MIR6781 RNU6-287P PTGES3L-AARSD1 RUNDC1 PTGES3L RND2 ENSG00000267681 NBR1 ENSG00000267002 LOC124904138 LINC00910
ENSG00000288909 ETV4 DUSP3 MPP3 MPP2 TMEM101 HDAC5 ATXN7L3 ATXN7L3-AS1 AC003102.1 RNU6-453P GJC1 KIF18B ENSG00000267334 ENSG00000289024 MIR6784 ACBD4 HEXIM1 AC142472.1 HEXIM2-AS2 ENSG00000267278 ARHGAP27 PLEKHM1 ENSG00000291175 ENSG00000291209
AC018521.3 CDK5RAP3 COPZ2 MIR152 CBX1 SNX11 PRAC2 MIR3185 ENSG00000273750 ENSG00000277542 TTLL6 ATP5MC1 IGF2BP1 AC091133.3 B4GALNT2 ZNF652 ZNF652-AS1 AC091180.5 MIR6165 AC006487.2 NXPH3 AC027801.3 DLX4 ITGA3 PICART1
PDK2 H1-9P LOC105371824 CACNA1G CACNA1G-AS1 LUC7L3 ANKRD40CL WFIKKN2 AC005920.1 AC005920.3 NME1-NME2 NME1 UTP18 RPS2P48 KIF2B TOM1L1 HLF C17orf67 ENSG00000262408 TRIM25 AC015912.3 AC004584.3 AKAP1 AKAP1-DT MSI2
AC015845.2 ENSG00000264914 VEZF1 ENSG00000280233 MKS1 LPO LOC105371841 TSPOAP1-AS1 MIR142 SUPT4H1 MTMR4 ENSG00000289147 SEPTIN4 ENSG00000290039 RAD51C TEX14 IGBP1C TRIM37 LOC124904039 ENSG00000266537 ENSG00000265303 MIR4729 CA4 BCAS3 AC005901.1
MED13 ENSG00000289293 ENSG00000239809 MRC2 ENSG00000279713 MARCHF10 MARCHF10-DT ENSG00000272383 ACE KCNH6 DCAF7 ENSG00000288894 MAP3K3 STRADA CCDC47 DDX42 SMARCD2 GH1 PRR29 PRR29-AS1 ERN1 ENSG00000289957 SNORD104 SNHG25 SNORA50C
ENSG00000281311 POLG2 ENSG00000265982 ARHGAP27P1-BPTFP1-KPNA2P3 RGS9 RNA5SP446 ENSG00000289877 ENSG00000279361 NOL11 BPTF ENSG00000279573 C17orf58 ENSG00000267472 AMZ2 AC005332.1 MIR635 WIPI1 LINC01482 ABCA5 LINC01497 ENSG00000289371 ENSG00000288605 SOX9-AS1 SSTR2 ENSG00000264860
AC032019.1 SDK2 LINC00469 ENSG00000234721 TTYH2 MGC16275 DNAI2 KIF19 BTBD17 ENSG00000236770 RAB37 NHERF1 ENSG00000266036 MIR3615 KCTD2 AC011933.4 GRB2 ENSG00000265342 MIR3678 LLGL2 MYO15B ERLN SAP30BP-AS1 ITGB4 UNC13D
WBP2 TRIM65 AC087289.2 MRPL38 EVPL ZACN RNF157-AS1 PRPSAP1 LOC105274304 JMJD6 METTL23 MFSD11 SRSF2 MGAT5B SEPTIN9 AC111182.1 ENSG00000267506 AC021683.6 LINC01987 TNRC6C TMC6 LINC01993 ENSG00000267737 SOCS3 SOCS3-DT
PGS1 USP36 AC022966.2 LGALS3BP AC233701.1 ENSG00000262772 LINC01978 AC116025.2 EIF4A3 AC087741.1 SLC26A11 SGSH NPTX1 ENSG00000290024 LOC101928855 ENSG00000280351 AC115099.1 PVALEF LMTK1 CEP131 ENSG00000185168 TMEM105 ENSG00000289913 MIR3186 ENSG00000278200
ENSG00000289140 ACTG1 ENSG00000289182 AC139149.1 FSCN2 AC139530.3 AC139530.1 ENSG00000262660 MRPL12 SLC25A10 ENSG00000262831 P4HB ARHGDIA ANAPC11 ALYREF PCYT2 SIRT7 MAFG MAFG-AS1 AC145207.1 DUS1L AC129510.2 SLC16A3 MIR6787 AC132872.1
LINC01970 CD7 SECTM1 HEXD OGFOD3 NARF NARF-AS2 FN3K AC024361.3 TBCD AC130371.1 ENSG00000288807 MIR8078 ROCK1P1 USP14 THOC1 ENSG00000263884 CLUL1 ENSG00000266575 ADCYAP1 ENSG00000265179 RNU7-25P MYL12A AP005329.3 TGIF1
ENSG00000262001 RNU6-831P DLGAP1-AS3 EPB41L3 ARHGAP28 LOC112577592 PTPRM LOC124904242 AP005900.1 AP001094.1 ENSG00000229442 MTCL1 GACAT2 ANKRD12 NDUFV2-AS1 TWSG1 TWSG1-DT AP001033.3 AP006219.3 LINC01254 AP001180.4 ENSG00000264714 AP001120.1 AP005137.2 MPPE1
AP001269.4 CIDEA ENSG00000289550 RNU6-170P PRELID3A ENSG00000267199 SEH1L ENSG00000266969 AP001198.2 ENSG00000267239 AP002505.1 AP005131.2 AP005131.3 AC015878.2 ESCO1 ABHD3 GATA6-AS1 UBE2CP2 RBBP8 AC090912.1 MIR4741 AC011731.1 RMC1 LAMA3 CABYR
OSBPL1A LINC01915 ENSG00000263862 LOC105372042 TRAPPC8 AC009831.1 RNF125 ENSG00000263917 RNF138 ENSG00000265008 NOL4 AC104985.2 DTNA MAPRE2 RMP24 ENSG00000278986 MOCOS COSMOC FHOD3 AC015961.1 LOC101927879 MIR924HG RIT2 AC100779.1 SYT4
AC023421.2 AC091151.5 SLC14A1 SIGLEC15 EPG5 ARK2N ARK2C AC018931.1 LOXHD1 ST8SIA5 ST8SIA5-DT KATNAL2 SMAD2 ENSG00000286583 ZBTB7C-AS2 CTIF DYM C18orf32 AC100778.3 MIR1539 RPL17-C18orf32 RPL17 SNORD58B SMUG1P1 MYO5B
MBD1 RPL17P46 ME2 MEX3C RNU1-46P MBD2 TCF4 ENSG00000267402 WDR7 TXNL1 NARS1 ATP8B1-AS1 AC027097.2 RNU6-742P NEDD4L LOC105372143 AC105105.2 MIR122HG RNU6-219P ZNF532 ENSG00000224367 SEC11C PMAIP1 ENSG00000267497 MC4R
AC090409.2 BCL2 AC022726.2 HMSD SERPINB8 LOC105372165 CDH7 TMX3 CCDC102B ENSG00000279221 RTTN LOC105372180 CBLN2 RNA5SP460 FBXO15 CNDP2 CNDP1 ZNF407 ZNF407-AS1 AC015819.5 ENSG00000287295 AC103808.1 ENSG00000266312 ENSG00000276397 AC027575.2
ENSG00000279811 AC100863.1 AC123786.3 ATP9B ENSG00000286186 AC114341.2 RBFADN PLPP2 AC010641.2 SHC2 TPGS1 ENSG00000266933 CDC34 MISP TMEM259 RNU6-2 ABCA7 ARHGAP45 SBNO2 ENSG00000267736 FAM174C RPS15 APC2 REEP6 PCSK4
ADAMTSL5 MEX3D ENSG00000279009 MBD3 AC012615.2 MIR1909 ENSG00000267125 AC012615.1 CSNK1G2 MKNK2 IZUMO4 AP3D1 PLEKHJ1 MIR6789 AMH OAZ1 ENSG00000273734 PEAK3 TIMM13 LINC01775 RNU6-993P AC092068.2 GNG7 SGTA THOP1
AC119403.1 ENSG00000288906 TLE6 TLE2 GNA15-DT DOHH FZR1 ENSG00000252408 TEKTIP1 ENSG00000267436 MFSD12 AC005786.2 HMG20B TBXA2R CACTIN-AS1 MATK ATCAY DAPK3 PIAS4 SIRT6 ANKRD24 EBI3 SHD STAP2 MPND
ENSG00000280239 LRG1 ENSG00000267385 DPP9 FEM1A ENSG00000290068 KDM4B ZNRF4 RPL36 HSD11B1L MICOS13 CATSPERD LONP1 PRR22 ENSG00000267157 DUS3L FUT3 VMAC ENSG00000267314 RANBP3 RANBP3-DT ENSG00000284490 KHSRP CD70 GPR108
MIR6791 VAV1 ZNF557 MBD3L3 ARHGEF18 ENSG00000267852 ENSG00000268614 MCEMP1 ENSG00000269711 TRAPPC5 PRR36 ENSG00000269153 TGFBR3L CTXN1 AC022146.2 CD320 MARCHF2 HNRNPM ENSG00000279827 ENSG00000267986 NFILZ ZNF559 ZNF559-ZNF177 ZNF177 FBXL12
UBL5 PPAN PPAN-P2RY11 SNORD105B EIF3G S1PR2 MRPL4 ENSG00000266978 ICAM4-AS1 ZGLP1 ENSG00000167807 FDX2 RAVER1 AC114271.1 TYK2 KEAP1 KRI1 AP1M2 MIR199A1 YIPF2 TIMM29 SPC24 ENSG00000267082 RAB3D TMEM205
RGL3 PRKCSH ODAD3 ELAVL3 ELOF1 ZNF833P ZNF441 ZNF439 ZNF700 ENSG00000267179 ZNF433 ZNF433-AS1 ENSG00000257355 ZNF878 ZNF136 ZNF799 ENSG00000268744 ENSG00000196826 ZNF564 ENSG00000269693 ZNF791 ZNF490 ENSG00000269242 TNPO2 TRIR
PRDX2 THSD8 RNASEH2A MAST1 GCDH FARSA-AS1 FARSA CALR GADD45GIP1 DAND5 NFIX AC007787.1 AC011446.3 ENSG00000267598 CACNA1A BRME1 CC2D1A RFX1 AC022098.4 RLN3 AC022098.2 PRKACA ASF1B ADGRL1-AS1 ADGRE5
GIPC1 DNAJB1 ADGRE2 OR7A11P SLC1A6 TEKTL1 CASP14 LOC124904643 WIZ CYP4F22 ENSG00000269516 CYP4F3 OR10H1 ENSG00000267609 TPM4 AP1M1 AC020911.3 KLF2-DT C19orf44 CALR3 AC008764.3 SMIM7 ENSG00000268790 F2RL3 RN7SL835P
CPAMD8 HAUS8 OCEL1 ANKLE1 MVB12A AC010319.3 AC010319.5 NIBAN3 INSL3 SNORA68 MAST3 IFI30 AC005759.1 IQCN LSM4 PGPEP1 ELL KXD1 AC005253.1 UBA52 KLHL26 ENSG00000268193 SUGP2 ARMC6 GATAD2A
CILP2 PBX4 LPAR2 ZNF14 ZNF253 ZNF682 ENSG00000224864 ZNF826P ZNF626 ENSG00000269110 ZNF66 ZNF85 ENSG00000268326 ZNF708 ZNF738 MTDHP4 ZNF43 ZNF492 AC074135.2 ZNF724 ENSG00000275201 ENSG00000268100 ZNF675 ENSG00000289187 ANKRD27
RGS9BP ENSG00000290058 ENSG00000267245 ENSG00000267611 RHPN2 CHST8 AC010504.1 PDCD2L ENSG00000268751 ZNF181 AC020910.5 ENSG00000269037 LINC00904 GRAMD1A MIR6887 AC002128.2 MAG IGFLR1 AD000671.3 HSPB6 PROSER3 NPHS1 APLP1 ENSG00000267786 SDHAF1
ALKBH6 ENSG00000248101 LOC101927572 COX7A1 LINC00665 ENSG00000266973 AC092295.1 ZNF260 ZNF829 ZNF568 ZNF420 AC010632.1 ZNF383 LINC01535 ZNF875 ZNF527 ZNF540 ZNF571 ZFP30 ZNF607 ENSG00000267552 ZNF573 ENSG00000267422 WDR87BP PPP1R14A
SPINT2 C19orf33 CATSPERG AC005625.1 PSMD8 GGN SPRED3 MAP4K1-AS1 MAP4K1 EIF3K ENSG00000268083 HNRNPL ENSG00000269547 FBXO27 RPS16 SUPT5H DLL3 SELENOV ENSG00000268153 LOC100129935 ENSG00000269460 MIR6719 DYRK1B CCNP AC118344.1
SERTAD3 SERTAD3-AS1 RNU6-195P ITPKC COQ8B SNRPA ACTMAP RAB4B ENSG00000171570 TGFB1 TMEM91 ENSG00000255730 DMAC2 ENSG00000268997 ENSG00000269354 MIR6797 ATP1A3 ENSG00000285505 POU2F2 ENSG00000254887 MIR4323 GSK3A ENSG00000279539 MEGF8 AC011497.1
LIPE ZNF428 CADM4 RN7SL368P IRGC SMG9 ZNF283 ZNF221 ZNF155 ZNF223 RNU6-902P ZNF225-AS1 ZNF225 ZNF226 AC138470.2 ZNF227 ZNF233 ZNF235 MIR4531 CBLC CLASRP PPP1R37 ENSG00000267348 TRAPPC6A BLOC1S3
CKM KLC3 ERCC1 FOSB RTN2 VASP OPA3 EML2 MIR642A MIR642B QPCTL SNRPD2 ENSG00000279407 SIX5 RSPH6A NOVA2 CCDC61 PGLYRP1 ENSG00000268401 PNMA8A ENSG00000278797 PRKD2 AC008635.1 SLC1A5 NPAS1
TMEM160 ZC3H4 MIR3190 MIR3191 BBC3 CCDC9 AC008532.1 AC073548.2 KPTN ENSG00000268061 ELSPBP1 PLA2G4C AC011466.1 CARD8 CARD8-AS1 SYNGR4 KDELR1 GRWD1 LMTK3 SACK1E AC022154.1 FUT1 BCAT2 PPP1R15A TULP2
BAX ENSG00000268669 ENSG00000269706 NTF4 AC008687.3 ENSG00000283663 KCNA7 PPFIA3 SNORD35A SNORD34 FCGRT PRMT1 FUZ PTOV1 PTOV1-AS1 TBC1D17 AKT1S1 MIR4750 ZNF473CR ZNF473-AS1 ENSG00000287001 MYH14 NR1H2 NAPSA POLD1
MYBPC2 GARIN5A EMC10 ASPDH AC008743.1 SYT3 SHANK1 CLEC11A C19orf48P SNORD88A SNORD88B TMEM277P LOC105372441 KLK6 KLK9 ENSG00000269741 KLK11 KLK12 LINC01872 ENSG00000268595 CLDND2 ENSG00000269403 ENSG00000268711 ENSG00000269388 LINC01530
ZNF615 ZNF766 ZNF701 ZNF321P ZNF160 ZNF761 TPM3P9 ENSG00000268864 MIR518E MYADM PRKCG ENSG00000237017 LILRB5 AC245884.8 KIR2DL4 TNNI3 DNAAF3-AS1 SYT5 PTPRH AC010327.5 AC010327.7 KMT5C TMEM238 SHISA7 NAT14
SSC5D ZNF524 ZNF865 ZNF581 U2AF2 ZNF787 ZNF444 GALP ZNF583 ZFP28 ZFP28-DT ZNF835 ENSG00000268067 PEG3 ZNF805 ZNF211 ZNF671 ZNF552 ZNF606 ZNF606-AS1 ENSG00000270837 ZSCAN18 ZNF274 A1BG-AS1 ZNF497
ENSG00000268230 ENSG00000269054 ZNF837 ZNF324 ZNF446 AC012313.7 CHMP2A RPL23AP79 FAM110C SH3YL1 ACP1 LOC105373346 TMEM18 AC114808.1 PXDN ENSG00000232057 MYT1L MYT1L-AS1 ENSG00000289941 LOC105373390 AC019118.1 EIPR1 ENSG00000289136 ENSG00000232718 ENSG00000223884
AC007463.1 ENSG00000289191 ENSG00000236790 ENSG00000236008 ID2 ID2-AS1 AC093904.4 CPSF3 ENSG00000243491 TAF1B AC104794.3 HPCAL1 LOC101929691 NOL10 RN7SL832P ATP6V1C2 KCNF1 LINC00570 E2F6 GREB1 MIR4429 RNA5SP85 AC106875.2 TRIB2 LRATD1
GACAT3 ENSG00000226041 AC010745.2 MSGN1 KCNS3 LINC01376 MIR4757 LINC00954 TTC32 ENSG00000271991 MATN3 PUM2 HS1BP3 LDAH APOB ENSG00000234189 AC012506.3 ENSG00000235497 ATAD2B UBXN2A AC009228.1 EFR3B ENSG00000217643 CIB4 AC015977.2
KCNK3 KHK TRIM54 GTF3C2 GTF3C2-AS2 EIF2B4 SNX17 ZNF513 PPM1G NRBP1 KRTCAP3 IFT172 LINC01460 LOC105374378 PLB1 RNA5SP89 PPP1CB LOC100505774 LOC101929386 YPEL5 GALNT14 EHD3 SPAST SLC30A6 SLC30A6-DT
BIRC6 LOC100271832 ENSG00000119812 EIF2AK2 ENSG00000290100 CDC42EP3 RMDN2 CYP1B1 CYP1B1-AS1 RNU6-951P ATL2 HNRNPLL DHX57 MORN2 SOS1 ENSG00000227028 SLC8A1 ENSG00000288992 AC009413.2 COX7A2L MTA3 ENSG00000289082 AC010883.3 ZFP36L2 LINC01126
LRPPRC ENSG00000288707 SLC3A1 PREPL CAMKMT LINC01833 ENSG00000274547 ENSG00000276670 SIX2 AC017006.1 RPL36AP14 LINC02583 LOC124906002 ENSG00000284608 RHOQ ATP6V1E2 CRIPT PIGF SOCS5 ENSG00000222005 ENSG00000239332 BCYRN1 EPCAM MSH2 FBXO11
LHCGR ENSG00000279956 ERLEC1 ENSG00000115239 HMGB1P31 EML6 CCDC88A PPP4R3B PPP4R3B-DT CCDC85A FANCL AC007250.1 ENSG00000222030 RPL26P13 PUS10 PEX13 XPO1 B3GNT2 AC092155.1 ENSG00000270354 LINC01805 LINC02579 LINC02576 CEP68 ACTR2
ENSG00000273763 SPRED2 ENSG00000226819 PNO1 DNAAF10 CNRIP1 ENSG00000229462 GMCL1 MXD1 PCBP1 PCBP1-AS1 AC016700.3 LINC01816 ENSG00000235289 FIGLA LINC01143 VAX2 ENSG00000277764 ATP6V1B1 ENSG00000258881 MCEE MPHOSPH10 DYSF SPR SFXN5
RAB11FIP5 AC010913.1 FBXO41 TPRKB STAMBP TET3 ENSG00000257800 AC073263.1 ENSG00000279201 MTHFD2 AC073263.2 RTKN WBP1 MRPL53 TTC31 CCDC142 PCGF1 AUP1 HTRA2 HK2 HK2-DT LINC01291 TACR1 EVA1A-AS MRPL19
ENSG00000229385 ENSG00000182814 AC106874.1 DNAH6 AC022210.2 TGOLN2 ENSG00000290110 CAPG PARTICL MAT2A RNU1-38P ENSG00000229498 ST3GAL5 CD8A EIF2AK3-DT RPIA IGKV3-20 ENSG00000224607 MAL AC103563.2 ENSG00000288960 ZNF514 ZNF2 ENSG00000289685 PROM2
KCNIP3 FAHD2A ENSG00000291176 ENSG00000231584 TMEM127 KANSL3 CNNM4 MIR3127 CNNM3 ENSG00000289135 ANKRD23 FAM178B RNA5SP101 FAHD2B ENSG00000279791 ANKRD36 ANKRD36B ACTR1B LOC124900516 ZAP70 INPP4A LINC02611 LYG2 TXNDC9 EIF5B
CNOT11 RFX8 MAP4K4 LOC124900520 ROSSALIND TGFBRAP1 ST6GAL2 AC005040.2 LINC01886 LINC01593 SULT1C4 MALL NPHP1 ANAPC1 TMEM87B AC093675.1 ENSG00000278962 ZC3H6 POLR1B AC012442.2 LOC124907871 PAX8-AS1 LINC02936 ACTR3 ACTR3-AS1
AC110769.2 DDX18 EN1 RN7SL468P STEAP3 DBI C2orf76 SCTR-AS1 TMEM177 PTPN4 RALB GLI2 LOC124907880 AC067960.1 RNU4ATAC GYPC MIR4783 GPR17 LIMS2 POLR2D ENSG00000229173 RNA5SP103 LINC01854 LINC02572 ENSG00000286957
ENSG00000291116 ENSG00000231240 PTPN18 FAM168B MED15P3 LINC03124 MGAT5 AC068492.1 CXCR4 SPOPL ENSG00000228043 QTMAN ZEB2 ENSG00000232606 LINC01911 AC018678.1 RNU6-692P ORC4 MBD5 ENSG00000232238 EPC2 MMADHC MMADHC-DT RNU6-601P LINC01817
NMI RIF1 NEB ARL6IP6 RPRM GALNT13 NR4A2 ERMN ENSG00000226878 WDSUB1 MARCHF7 AC009961.1 RBMS1 PSMD14 PSMD14-DT IFIH1 GCA KCNH7-AS1 COBLL1 SCN3A CSRNP3 GALNT3 AC009495.3 TTC21B RN7SKP152
SCN9A LRP2 ENSG00000231550 ENSG00000213981 GORASP2 TLK1 DCAF17 METTL8 METAP1D DLX2 DLX2-DT AC104088.3 ENSG00000232555 AC078883.2 SP3 ENSG00000289296 AC016737.2 HOXD12 HOXD1 HAGLR MIR7704 NRAL AC074286.1 ENSG00000226273 AGPS
NFE2L2 AGPS-DT PDE11A RBM45 PRKRA PJVK PLEKHA3 AC009948.2 AC068196.1 RNA5SP113 PDE1A AC093639.2 ZC3H15 ITGAV ZSWIM2 WDR75 ENSG00000288866 HIBCH INPP1 MFSD6 ENSG00000290089 RN7SKP179 NAB1 AC006460.1 GLS
NABP1 ENSG00000288900 HECW2 CCDC150 ENSG00000282836 PGAP1 ENSG00000230482 BOLL LINC01923 ENSG00000284084 ENSG00000290905 BICD1P1 CLK1 ORC2 ENSG00000183308 NDUFB3 HYCC2 CFLAR STRADB TRAK2 CATSPERT BMPR2 AC064836.3 ENSG00000289490 NBEAL1
ABI2 AC080075.1 CD28 PARD3B NRP2 PPIAP68 ZDBF2 ADAM23 FAM237A ENSG00000237892 KLF7 AC007879.5 ENSG00000229647 METTL21A CCNYL1 PTH2R MAP2 UNC80 KANSL1L AC006994.2 LANCL1 PCED1CP ATIC FN1 ENSG00000230695
LOC102724849 LINC01280 TNP1 AC007557.3 TNS1 GPBAR1 ENSG00000288819 CTDSP1 VIL1 CYP27A1 PRKAG3 CDK5R2 LINC01494 MIR375 CFAP65-AS1 MIR3131 CNPPD1 ENSG00000290093 STK16 GLB1L DNAJB2 SPEG STK11IP LOC105373888 ENSG00000231802
AC067956.1 ENSG00000290000 EPHA4 ENSG00000226666 PAX3 CCDC140 CT75 SGPP2 FARSB ENSG00000203531 AP1S3 FAM124B NYAP2 ENSG00000289265 COL4A4 COL4A3 SCYGR2 SCYGR10 AC064853.1 SCYGR4 SLC19A3 SCYGR7 ENSG00000203387 RPL7L1P10 TRIP12
FBXO36 CAB39 GPR55 AC012507.3 NUCLEOLIN LINC00471 PTMA NPPC DIS3L2 ALPP ECEL1P2 ALPG NGEF DGKD UGT1A6 UGT1A1 ENSG00000279218 AC006037.1 AC097713.3 AC097713.1 ARL4C AC114814.1 AC064874.1 ENSG00000228499 RN7SL204P
COPS8 COPS8-DT RAB17 RAB17-DT LRRFIP1 AC012076.1 RAMP1 ERFE HES6 AC016999.1 ENSG00000274346 LINC01940 AC023787.2 AC093802.2 MIR149 GPC1-AS1 ANKMY1 AC124862.1 RNPEPL1 CAPN10 CAPN10-DT KIF1A CROCC2 UICLM AC093585.1
ENSG00000225521 MTERF4 ENSG00000289253 HDLBP SEPTIN2 LOC105373973 THAP4 ING5 D2HGDH ENSG00000233806 FAM240C DEFB132 AL034548.1 TBC1D20 CSNK2A1 SLC52A3 RPS10P5 PSMF1 RAD21L1 FKBP1A ENSG00000274322 MIR6869 AL117335.1 PDYN-AS1 ENSG00000289955
ZNF343 ENSG00000256566 SNORD110 SNORA51 ENSG00000241690 C20orf141 PCED1A VPS16 MRPS26 AVP LZTS3 ATRN GFRA4 HSPA12B LINC01730 ENSG00000274949 PANK2 ENSG00000229539 ENSG00000226608 TMEM230 PCNA CDS2 AL121757.2 FERMT1 BMP2
PAK5 ANKEF1 SNAP25 SNAP25-AS1 AL050403.2 JAG1 LINC00687 ISM1 TASP1 KIF16B SNRPB2 AL034428.1 AL160411.1 SEC23B DTD1 LINC00652 LCDR SLC24A3 ENSG00000287430 RIN2 CFAP61 CRNKL1 AL049648.1 RN7SL690P ENSG00000280229
KIZ ENSG00000226875 XRN2 AL117332.1 ENSG00000278041 ENSG00000233492 BBLNP1 LOC284788 FOXA2 LINC03125 LINC01431 ENSG00000236168 PYGB ENSG00000236542 ENSG00000175170 FAM182A DUX4L34 DUX4L37 RNA5SP528 MIR3193 MYLK2 TTLL9 NOL4L-AS1 AL133343.1 DNMT3B
BPIFB4 BPIFA2 SNTA1 CBFA2T2 ACTL10 NECAB3 AL121906.1 PXMP4 ZNF341 LOC124904890 MAP1LC3A ENSG00000231034 GGT7 ACSS2 GSS TRPC4AP EDEM2 GDF5 CEP250 ERGIC3 RPL37P1 FER1L4 ROMO1 NFS1 LOC124904972
ENSG00000234274 SCAND1 NORAD EPB41L1 DLGAP4 TGIF2 TGIF2-RAB5IF RAB5IF TLDC2 SAMHD1 RBL1 AL136172.1 AL109614.1 ENSG00000285144 LOC149684 SLC32A1 RN7SL116P CHD6 RN7SL666P TOX2 RN7SL443P AL035447.1 OSER1 OSER1-DT GDAP1L1
HNF4A R3HDML-AS1 MIR3646 TTPAL PKIG LINC01260 AL118522.1 PABPC1L TOMM34 STK4 STK4-DT KCNS1 MATN4 AL021578.1 PIGT WFDC10A WFDC13 ACOT8 ZSWIM3 PLTP PCIF1 ZNF335 NCOA5 SLC35H1 LOC124904917
SLC13A3 RNU6-563P SULF2 ENSG00000237423 ENSG00000287335 AL121888.2 RNF114 KRT18P4 SNAI1 PEDS1-UBE2V1 PEDS1 LINC01271 AL133230.1 MIR645 RIPOR3 PARD6B BCAS4 ATP9A ENSG00000231703 BCAS1 RNA5SP487 AURKA CSTF1 TFAP2C ENSG00000280220
ENSG00000290004 RBM38 ENSG00000124097 AL035541.1 PMEPA1 CIMIP1 VAPB APCDD1L APCDD1L-DT ENSG00000215440 GNAS GNAS-AS1 PRELID3B PHACTR3 PHACTR3-AS1 SYCP2 CDH26 ENSG00000228340 MIR1257 RPL17P48 MIR3195 TAF4 LOC105372705 LSM14B MTG2
ENSG00000289537 AL354836.1 LAMA5-AS1 RBBP8NL LOC105372710 ENSG00000273812 ENSG00000289634 SLCO4A1 AL357033.1 SLCO4A1-AS1 ENSG00000237687 NTSR1 OGFR OGFR-AS1 TCFL5 DIDO1 GID8 AL096828.5 MIR124-3 YTHDF1 NKAIN4 ARFGAP1 CHRNA4 LOC105372725 AL121829.2
SRMS HELZ2 RTEL1-TNFRSF6B RTEL1 TNFRSF6B ZBTB46 TPD52L2 ENSG00000268858 ENSG00000290226 MIR647 MIR1914 SAMD10 PRPF6 AL355803.1 LKAAEAR1 IQSEC3P3 ENSG00000288536 LOC105369292 MIR99AHG AP001172.2 ENSG00000278181 LINC01425 AP000477.2 LINC00515 ENSG00000289899
LTN1 RWDD2B MAP3K7CL ENSG00000156273 GRIK1 KRTAP19-3 SOD1 ENSG00000234509 ENSG00000234107 MIS18A-AS1 CFAP298 CFAP298-TCP10L LINC00945 ENSG00000223799 IL10RB IFNAR1 ENSG00000289238 IFNGR2 ENSG00000289939 TMEM50B DNAJC28 ITSN1 CRYZL1 ATP5PO RN7SL740P
AP000317.1 KCNE1 SETD4 ENSG00000236677 DOP1B CBR3-AS1 AP000696.3 LOC105369308 HLCS-AS1 RIPPLY3 AP001432.1 DSCR10 LOC100288590 ENSG00000231480 LOC105372802 ETS2 ENSG00000289445 PSMG1 BRWD1 ENSG00000238141 ENSG00000255568 B3GALT5 DSCAM ENSG00000184012 AP006748.1
PCSEAT ZNF295-AS1 ENSG00000289322 TFF3 SLC37A1 AP001626.1 PDE9A NDUFV3 ENSG00000289546 TRAPPC10 DNMT3L AIRE AP001062.3 CFAP410 AP001062.2 AP001063.1 LRRC3 LRRC3-DT MTND5P1 KRTAP10-3 KRTAP10-4 KRTAP10-5 KRTAP10-7 KRTAP10-10 KRTAP12-2
KRTAP12-5P ENSG00000236382 UBE2G2 ENSG00000236519 LINC00163 LINC00165 POFUT2 ENSG00000223768 ENSG00000288842 COL18A1-AS2 COL18A1 SLC19A1 AL133492.1 AP001476.1 COL6A2 AP001469.1 LSS MCM3AP-AS1 PCNT LOC128092249 PRMT2 ENSG00000289511 CU104787.1 ENSG00000283023 ENSG00000253691
ENSG00000290931 IL17RA ENSG00000236325 ADA2 CECR3 CECR2 SLC25A18 BID AC016026.2 MIR648 USP18 RIMBP3 ENSG00000237517 ENSG00000271275 CLTCL1 UFD1-AS1 C22orf39 AC000082.1 ENSG00000281548 ENSG00000230485 TBX1 TANGO2 RANBP1 SNORA77B LINC00896
PRODHLP DGCR6L AC007663.3 ZNF74 SCARF2 RN7SL812P KLHL22 CCDC74BP1 ENSG00000276427 TMEM191A THAP7 THAP7-AS1 P2RX6 ENSG00000284130 LRRC74B ENSG00000206145 ENSG00000290799 HIC2 SDF2L1 ENSG00000284630 PPIL2 YPEL1 ENSG00000228161 ENSG00000253242 IGLVI-63
IGLV4-60 ENSG00000227710 ENSG00000254308 IGLV6-57 IGLVIV-53 VPREB1 IGLV7-46 IGLV5-45 IGLV1-40 ENSG00000230821 ZNF280B IGLV3-32 AC244250.4 IGLV3-27 AC244250.1 IGLV2-18 ENSG00000253963 ENSG00000211678 IGLC3 RSPH14 ENSG00000225413 AP000345.2 CABIN1 SUSD2 BCRP3
ENSG00000284233 LOC124905092 LOC124900481 LHFPL7 AL022323.2 AL022323.4 KIAA1671 CRYBB2 ENSG00000231466 LRP5L ENSG00000271138 AL022329.2 HPS4 SRRD TFIP11 TFIP11-DT ENSG00000226912 MIAT ENSG00000278404 MIATNB LINC02554 ENSG00000224027 MIR3199-1 MIR3199-2 HSCB
CHEK2 XBP1 Z93930.2 ZNRF3 ENSG00000235786 C22orf31 AL021393.1 AL031186.1 AP1B1 ENSG00000290778 NIPSNAP1 CABP7 CABP7-DT LIF-AS1 LIF LIF-AS2 CASTOR1 TBC1D10A ENSG00000230137 LOC107985579 GAL3ST1 DUSP18 MIR3200 OSBP2 MORC2-AS1
SMTN AC005005.3 PLA2G3 RNF185 MIR3928 LIMK2 DRG1 SFI1 PRR14L YWHAH-AS1 AP1B1P1 ENSG00000237439 SLC5A4-AS1 LARGE1 LARGE1-AS1 Z82244.1 HMOX1 RASD2 MB RBFOX2 NDUFA9P1 APOL2 Z82215.1 AL022313.2 FOXRED2
EIF3D IFT27 PVALB Z82185.1 NCF4 MPST ENSG00000231467 TMPRSS6 ENSG00000235237 IL2RB RAC2 LOC100506271 MFNG GGA1 PDXP LGALS1 TRIOBP GALR3 ENSG00000278948 POLR2F C22orf23 MIR6820 SOX10 MIR4534 AL031587.2
PLA2G6 TMEM184B CBY1 FAM227A AL021707.3 AL021707.5 SUN2 DNAL4 APOBEC3F ENSG00000225720 LOC101927202 PDGFB LOC124905119 ENSG00000235647 GRAP2 MRTFA L3MBTL2 RANGAP1 ZC3H7B ENSG00000231261 CCDC134 SHISA8 SMIM45 SEPTIN3 ENSG00000227370
NDUFA6-DT AC254562.3 CYP2D8P NFAM1 SERHL2 POLDIP3 Z93241.1 RNU12 ARFGAP3 TTLL1 MCAT TSPO Z82214.1 LINC00229 PRR5 PRR5-ARHGAP8 SIRAL2 RNU6-1161P LOC730668 LOC124905134 AL121672.3 ENSG00000197182 MIR3619 FP325332.1 TRMU
ENSG00000230634 TBC1D22A ENSG00000278881 FP325330.2 BX284656.1 BX284656.2 AL031593.1 ENSG00000288834 Z97192.4 ENSG00000226954 IL17REL AL022328.3 ENSG00000288871 PPP6R2 ADM2 LMF2 SCO2 TYMP SYCE3 CHKB CHKB-DT AC000050.1 LINC01266 TRNT1 LRRN1
LOC124906209 BHLHE40 GRM7-AS3 CAV3 SETD5 IL17RC ENSG00000288550 CRELD1 FANCD2 ENSG00000291078 TATDN2 ENSG00000289763 GHRL VGLL4 TIMP4 TSEN2 TMEM40 RPL32 SNORA7A LINC02022 ENSG00000231362 HDAC11 HDAC11-AS1 FBLN2 WNT7A
TPRXL ENSG00000268279 ENSG00000228242 SLC6A6 GRIP2 NR2C2 SH3BP5-AS1 AC027129.1 HACL1 BTD ENSG00000224728 KCNH8 KAT2B ZNF385D-AS1 C11orf98P3 GADL1 OSBPL10-AS1 RPL21P137 GLB1 TMPPE UBP1 CLASP2 PDCD6IP PDCD6IP-DT AC097359.3
OXSR1 ACVR2B-AS1 AC099332.1 ZNF620 CTNNB1 VIPR1 ZBTB47 ENSG00000230084 MIR138-1 TCAIM AC104187.1 ENSG00000186448 ENSG00000233509 ZNF35 TMEM42 MIR564 EXOSC7 ZDHHC3 ENSG00000252410 LIMD1 SACM1L ENSG00000230530 SLC6A20 ENSG00000288720 ENSG00000288703
CCR3 CCR2 LINC02009 LRRC2-AS1 ENSG00000288718 PTH1R NBEAL2 SCAP ELP6 MAP4 PLXNB1 CCDC51 TMA7 TREX1 SHISA5 CELSR3 ENSG00000285416 WDR6 MIR425 MIR191 USP19 USP4 DAG1 ENSG00000235120 MIR5193
TRAIP MST1R AC105935.1 SEMA3F MIR5787 U73169.1 LINC03143 SEMA3B ENSG00000232352 LSMEM2 HYAL3 NAA80 HYAL2 RASSF1 RASSF1-AS1 CACNA2D2 AC096920.1 RNA5SP132 GRM2 IQCF5-AS1 PCBP4 ENSG00000285685 POC1A TLR9 WDR82

Transcription factor: ASCL1 (achaete-scute family bHLH transcription factor 1)
